Organism: Homo sapiens
Source: miEAA, GO Annotations indirect mature

microRNAs (107):
hsa-let-7b-5p, hsa-miR-1-3p, hsa-miR-100-5p, hsa-miR-10a-5p, hsa-miR-1205, hsa-miR-1225-3p, hsa-miR-1226-3p, hsa-miR-1229-3p, hsa-miR-125b-5p, hsa-miR-1265, hsa-miR-1286, hsa-miR-1290, hsa-miR-1324, hsa-miR-153-3p, hsa-miR-155-5p, hsa-miR-1587, hsa-miR-15a-5p, hsa-miR-15b-5p, hsa-miR-181a-5p, hsa-miR-181b-5p, hsa-miR-188-3p, hsa-miR-18a-3p, hsa-miR-1911-3p, hsa-miR-192-5p, hsa-miR-193b-3p,
hsa-miR-205-5p, hsa-miR-219b-3p, hsa-miR-222-3p, hsa-miR-23b-3p, hsa-miR-24-3p, hsa-miR-26a-5p, hsa-miR-29a-3p, hsa-miR-302f, hsa-miR-30a-5p, hsa-miR-30b-5p, hsa-miR-3147, hsa-miR-3161, hsa-miR-3163, hsa-miR-3167, hsa-miR-320a-3p, hsa-miR-324-5p, hsa-miR-335-5p, hsa-miR-339-5p, hsa-miR-342-3p, hsa-miR-3619-5p, hsa-miR-362-5p, hsa-miR-3620-5p, hsa-miR-3670, hsa-miR-3688-3p, hsa-miR-374a-5p,
hsa-miR-374b-5p, hsa-miR-375-3p, hsa-miR-377-3p, hsa-miR-378j, hsa-miR-383-5p, hsa-miR-3912-3p, hsa-miR-4259, hsa-miR-4268, hsa-miR-4279, hsa-miR-4287, hsa-miR-4292, hsa-miR-4308, hsa-miR-4437, hsa-miR-4537, hsa-miR-4670-3p, hsa-miR-4674, hsa-miR-4685-3p, hsa-miR-4698, hsa-miR-4716-5p, hsa-miR-4722-5p, hsa-miR-4733-3p, hsa-miR-4764-5p, hsa-miR-4773, hsa-miR-4780, hsa-miR-484,
hsa-miR-500b-5p, hsa-miR-501-5p, hsa-miR-505-5p, hsa-miR-510-5p, hsa-miR-5193, hsa-miR-521, hsa-miR-532-3p, hsa-miR-548at-5p, hsa-miR-570-3p, hsa-miR-589-3p, hsa-miR-599, hsa-miR-607, hsa-miR-615-3p, hsa-miR-623, hsa-miR-634, hsa-miR-660-3p, hsa-miR-6749-3p, hsa-miR-6780b-3p, hsa-miR-6791-5p, hsa-miR-6839-5p, hsa-miR-7-5p, hsa-miR-744-5p, hsa-miR-769-5p, hsa-miR-8060, hsa-miR-8063,
hsa-miR-8485, hsa-miR-873-5p, hsa-miR-876-5p, hsa-miR-9-5p, hsa-miR-92a-3p, hsa-miR-92b-3p, hsa-miR-98-5p

microRNA set: hydrogen peroxide catabolic process (GO:0042744)
